Gene list: Fetal and neonatal alloimmune thrombocytopenia
Species: Homo sapiens
Database: Enrichr library Rare Diseases AutoRIF Gene Lists
Set type: genes associated with a disease
Resource: https://amp.pharm.mssm.edu/geneshot/

Genes (59):
- ICAM1 (intercellular adhesion molecule 1)
- SRY (sex determining region Y)
- BCR (BCR activator of RhoGEF and GTPase)
- HLA-DQA1 (major histocompatibility complex, class II, DQ alpha 1)
- CASP3 (caspase 3)
- TAP2 (transporter 2, ATP binding cassette subfamily B member)
- RHCE (Rh blood group CcEe antigens)
- EFS (embryonal Fyn-associated substrate)
- THBS1 (thrombospondin 1)
- HLA-A (major histocompatibility complex, class I, A)
- PAK1 (p21 (RAC1) activated kinase 1)
- HLA-DRB1 (major histocompatibility complex, class II, DR beta 1)
- AKT1 (AKT serine/threonine kinase 1)
- IL11 (interleukin 11)
- HLA-DRA (major histocompatibility complex, class II, DR alpha)
- MPL (MPL proto-oncogene, thrombopoietin receptor)
- EPO (erythropoietin)
- KY (kyphoscoliosis peptidase)
- UNK (unk zinc finger)
- CD36 (CD36 molecule (CD36 blood group))
- HLA-DQB1 (major histocompatibility complex, class II, DQ beta 1)
- HLA-DRB3 (major histocompatibility complex, class II, DR beta 3)
- C4A (complement C4A (Chido/Rodgers blood group))
- HLA-DRB5 (major histocompatibility complex, class II, DR beta 5)
- C2 (complement C2)
- CASP7 (caspase 7)
- TF (transferrin)
- C4B (complement C4B (Chido/Rodgers blood group))
- C3 (complement C3)
- MYH9 (myosin heavy chain 9)
- EGF (epidermal growth factor)
- CD34 (CD34 molecule)
- STAR (steroidogenic acute regulatory protein)
- COL4A1 (collagen type IV alpha 1 chain)
- BAD (BCL2 associated agonist of cell death)
- KIT (KIT proto-oncogene, receptor tyrosine kinase)
- CD109 (CD109 molecule)
- GYPB (glycophorin B (MNS blood group))
- RO60 (Ro60, Y RNA binding protein)
- KEL (Kell metallo-endopeptidase (Kell blood group))
- TAP1 (transporter 1, ATP binding cassette subfamily B member)
- RHD (Rh blood group D antigen)
- SLC14A1 (solute carrier family 14 member 1 (Kidd blood group))
- NATP (N-acetyltransferase pseudogene)
- HLA-B (major histocompatibility complex, class I, B)
- PURA (purine rich element binding protein A)
- VWF (von Willebrand factor)
- RHO (rhodopsin)
- ABO (ABO, alpha 1-3-N-acetylgalactosaminyltransferase and alpha 1-3-galactosyltransferase)
- ITGB3 (integrin subunit beta 3)
- GYPA (glycophorin A (MNS blood group))
- SPR (sepiapterin reductase)
- GPI (glucose-6-phosphate isomerase)
- HLA-DRB4 (major histocompatibility complex, class II, DR beta 4)
- CD4 (CD4 molecule)
- ITGA2B (integrin subunit alpha 2b)
- ITGA2 (integrin subunit alpha 2)
- TPO (thyroid peroxidase)
- GAA (alpha glucosidase)
